Set: positive regulation of molecular function
Species: Homo sapiens
Database: Harmonizome dataset GO Biological Process Annotations 2015
Description: Any process that activates or increases the rate or extent of a molecular function, an elemental biological activity occurring at the molecular level, such as catalysis or binding. (Gene Ontology, GO_0044093)
Link: http://amigo.geneontology.org/amigo/term/GO:0044093
Set type: biological process

Genes (1577):
ABCA7, ABHD5, ABI1, ABL1, ABL2, ABR, ABRA, ACADVL, ACAP1, ACAP2, ACAP3, ACD, ACE, ACER2, ACR, ACSL1, ACTN2, ACTN4, ACVR1C, ACVR2B, ADAM17, ADAM8, ADAM9, ADAP1, ADAP2,
ADCY1, ADCY2, ADCY3, ADCY4, ADCY5, ADCY6, ADCY7, ADCY8, ADCY9, ADCYAP1, ADCYAP1R1, ADD1, ADD2, ADIPOQ, ADORA1, ADORA2A, ADORA2B, ADORA3, ADRA1A, ADRA2A, ADRA2B, ADRA2C, ADRB1, ADRB2, ADRB3,
ADRM1, AFAP1L2, AFDN, AGAP1, AGAP11, AGAP2, AGAP3, AGAP4, AGAP5, AGAP6, AGAP7P, AGAP9, AGER, AGRN, AGT, AGTR1, AGTR2, AHSA1, AHSA2P, AIFM1, AIM2, AJUBA, AKAP13, AKAP6, AKAP9,
AKIRIN2, AKT1, AKTIP, ALDH1A1, ALDOB, ALK, ALOX12, ALOX5AP, ALS2, ALS2CL, AMBRA1, AMH, ANAPC1, ANAPC10, ANAPC11, ANAPC2, ANAPC4, ANAPC5, ANAPC7, ANG, ANGPT1, ANGPT4, ANK2, ANK3, ANKRD27,
ANKRD42, ANP32B, ANXA2, ANXA3, APAF1, APH1A, APH1B, APOA1, APOA2, APOA5, APOC1, APOC2, APOE, APOH, APP, AR, ARAP1, ARAP2, ARAP3, ARF4, ARFGAP1, ARFGAP2, ARFGAP3, ARFGEF1, ARFGEF2,
ARFGEF3, ARHGAP1, ARHGAP10, ARHGAP11A, ARHGAP11B, ARHGAP12, ARHGAP15, ARHGAP17, ARHGAP18, ARHGAP19, ARHGAP20, ARHGAP21, ARHGAP22, ARHGAP23, ARHGAP24, ARHGAP25, ARHGAP26, ARHGAP27, ARHGAP29, ARHGAP30, ARHGAP31, ARHGAP32, ARHGAP33, ARHGAP35, ARHGAP36,
ARHGAP4, ARHGAP42, ARHGAP44, ARHGAP45, ARHGAP5, ARHGAP6, ARHGAP8, ARHGAP9, ARHGDIA, ARHGDIB, ARHGDIG, ARHGEF1, ARHGEF10, ARHGEF10L, ARHGEF11, ARHGEF12, ARHGEF15, ARHGEF17, ARHGEF18, ARHGEF19, ARHGEF2, ARHGEF25, ARHGEF26, ARHGEF28, ARHGEF3,
ARHGEF33, ARHGEF37, ARHGEF38, ARHGEF39, ARHGEF40, ARHGEF5, ARHGEF6, ARHGEF7, ARHGEF9, ARID5B, ARL1, ARL6IP5, ARRB1, ARRDC3, ARRDC4, ASAP1, ASAP2, ASAP3, ASIC2, ASNS, ASPH, ATF2, ATF3, ATF4, ATF6,
ATP1B1, ATP1B2, ATP1B3, ATP2B4, ATP6V0D1, ATP7A, AVPI1, AVPR1A, AVPR1B, AVPR2, AXIN1, AXIN2, AZIN1, AZIN2, B3GAT3, BAD, BAK1, BAMBI, BAX, BAZ1B, BCAP31, BCAR3, BCAS3, BCL10, BCL2,
BCL2L10, BCL2L11, BCL2L13, BCR, BEX1, BEX3, BID, BIN1, BIRC7, BMP2, BMP4, BNIP2, BOK, BRAF, BRD4, BTK, BTRC, C1GALT1C1, C1QTNF2, C5, C5AR1, CAB39, CACUL1, CALCA, CALCR,
CALR, CAMK1, CAMK1D, CAMK2A, CAMK4, CAP1, CAP2, CAPN3, CAPRIN2, CARD10, CARD11, CARD14, CARD8, CARTPT, CASP1, CASP10, CASP14, CASP2, CASP3, CASP7, CASP8, CASP8AP2, CASP9, CAT, CAV1,
CAV2, CCDC88A, CCK, CCL11, CCL19, CCL2, CCL21, CCL24, CCL26, CCL3, CCL5, CCL8, CCN1, CCN2, CCNB1, CCND1, CCND2, CCND3, CCNQ, CCNY, CCR7, CCS, CD24, CD300A, CD4,
CD40, CD74, CD81, CDC14B, CDC16, CDC20, CDC23, CDC25B, CDC26, CDC27, CDC42, CDC42EP2, CDH3, CDK1, CDK5, CDK5R1, CDK5R2, CDK9, CDKL5, CDKN1A, CDKN1B, CEBPG, CEMIP, CENPE, CFLAR,
CFTR, CHI3L1, CHM, CHML, CHN1, CHN2, CHP1, CHP2, CHRM1, CHRM2, CHRM3, CHRM4, CHRM5, CHRNA3, CHTOP, CHUK, CIB1, CIDEB, CIMAP3, CLIC2, CLOCK, CLPS, CLPSL1, CLPSL2, CLPX,
CLSPN, CLU, CNOT6, CNOT9, COA8, COL4A3, COPS8, CR1, CRACR2A, CRADD, CRBN, CREB1, CRHR1, CRIPTO, CRK, CRKL, CRTC1, CRTC2, CRTC3, CSF1, CSF1R, CSF3, CSK, CSPG4, CTBP2,
CTDSP2, CTH, CTHRC1, CTSA, CTSH, CTSS, CUL1, CUL7, CXCL1, CXCL8, CXCR4, CXXC1, CYCS, CYFIP2, CYP27B1, CYTH1, CYTH2, CYTH3, CYTH4, CYTL1, DAB1, DAB2, DAB2IP, DAOA, DAP,
DAPK1, DAXX, DBF4, DBF4B, DBNL, DCTN1, DDIT3, DDR2, DDRGK1, DDX11, DDX3X, DENND1A, DENND1B, DENND1C, DENND2A, DENND2B, DENND2C, DENND2D, DENND3, DENND4A, DENND4B, DENND4C, DENND5A, DENND5B, DENND6A,
DENND6B, DEPDC1, DEPDC1B, DEPDC5, DIABLO, DIRAS1, DIRAS2, DIS3, DLC1, DLG1, DMD, DNAJB1, DNAJB11, DNAJB6, DNAJB9, DNAJC1, DNAJC10, DNAJC24, DNAJC3, DNMBP, DNMT3L, DOCK1, DOCK10, DOCK11, DOCK2,
DOCK3, DOCK4, DOCK5, DOCK6, DOCK8, DOCK9, DOK7, DPH3, DRD1, DRD2, DRD3, DRD4, DRD5, DSTYK, DUSP12, DUSP19, DVL2, DVL3, DYNAP, EBF2, ECT2, ECT2L, EDA, EDA2R, EDEM1,
EDF1, EDN1, EDN2, EDN3, EDNRA, EEF1A2, EFNA1, EGF, EGFR, EGLN3, EIF2AK2, EIF2AK3, EIF2B1, EIF2B2, EIF2B3, EIF2B4, EIF2B5, EIF2S1, ELANE, ELMOD1, ELMOD2, EMP2, EP300, EPB41, EPB41L5,
EPGN, EPHA4, EPHA5, EPHA8, EPM2AIP1, EPO, EPS8L1, EPS8L2, ERBB2, ERBB3, ERC1, ERCC2, ERCC6, EREG, ERN1, ERP29, ERRFI1, ESR1, ESR2, EVI5, EVI5L, EXTL3, EZH2, F11R, F2R,
F3, FABP1, FADD, FAM13A, FAM13B, FAM162A, FARP1, FARP2, FAS, FASLG, FBLN1, FBXO5, FBXO8, FBXW7, FCER1A, FCER2, FER, FFAR1, FGD1, FGD2, FGD3, FGD4, FGD5, FGD6, FGF1,
FGF10, FGF13, FGF18, FGF2, FGF23, FGFR1, FGFR2, FGFR3, FGFR4, FGR, FIS1, FKBP14, FKBP1A, FLT1, FLT3, FN1, FNIP1, FNTA, FOSL1, FOXA1, FOXL2, FPR1, FRS2, FSHR, FTMT,
FXN, FZD1, FZD10, FZD2, FZD4, FZD5, FZD8, FZR1, GAB1, GABARAPL2, GADD45A, GADD45B, GADD45G, GAL, GALR2, GAPVD1, GARNL3, GAS6, GATA3, GBF1, GCG, GCGR, GCH1, GCKR, GCLM,
GDI1, GDI2, GDNF, GDPGP1, GFPT1, GH1, GHR, GHRHR, GHRL, GIPR, GIT1, GIT2, GLP1R, GLRX, GM2A, GMFB, GMFG, GMIP, GNA13, GNA15, GNAI2, GNAL, GNAO1, GNAQ, GNAT1,
GNG3, GOSR2, GPER1, GPIHBP1, GPLD1, GPR161, GPR21, GPR52, GPR55, GPRC5B, GREM1, GRHL2, GRK2, GRM1, GRM4, GRM5, GRTP1, GSK3A, GSK3B, GSN, GSTM2, GSTO1, GTF2A2, GTF2F1, GTF3C4,
GUCA1A, GUCA1B, GUCA1C, GUCA2A, GUCA2B, H2BC1, HACD3, HAND2, HAP1, HDAC2, HDAC4, HDAC5, HDGF, HERC1, HERC2, HERPUD1, HES1, HGF, HIF1A, HIP1, HIPK2, HMGA2, HMGB1, HMGB2, HRAS,
HRH1, HRH2, HRH3, HRH4, HSP90AB1, HSP90B1, HSPA2, HSPA5, HSPB2, HSPD1, HSPE1, HTR2A, HTR2B, HTR4, HTRA2, HTT, HYOU1, ICAM1, IFI16, IFI27, IFNG, IFT57, IGF1, IGF2, IGFBP1,
IGFBP3, IKBKB, IKBKG, IL10, IL1B, IL1RN, IL24, IL4, IL5, IL6, ILK, INS, INSR, IQGAP1, IQGAP3, IQSEC1, IQSEC2, IQSEC3, IRAK1, IRAK2, IRAK3, IRF4, IRS1, ISL1, ITGA1,
ITGA2, ITGB1BP1, ITGB2, ITGB3, ITK, ITPR1, ITPR2, ITPR3, ITSN1, ITSN2, JAK2, JMY, JPH2, JTB, JUN, JUP, KALRN, KCNJ11, KDELR3, KDM1A, KIDINS220, KIF14, KISS1R, KIT, KITLG,
KLF4, KLHDC3, KMT2A, KNDC1, KRAS, KRIT1, LAMTOR1, LAMTOR2, LAMTOR3, LAMTOR4, LAMTOR5, LAT, LCK, LCP2, LFNG, LHCGR, LIMS1, LLGL1, LMF1, LMNA, LOC101060321, LOC101060376, LOC102723859, LPAR1, LPAR2,
LPAR3, LRCOL1, LRP5, LRP6, LRP8, LRRK2, LTC4S, LTF, LYN, MADD, MAGEC2, MAGED1, MAGI2, MAGI3, MALT1, MAP2K1, MAP2K2, MAP2K3, MAP2K4, MAP2K5, MAP2K6, MAP2K7, MAP3K1, MAP3K10, MAP3K11,
MAP3K12, MAP3K13, MAP3K14, MAP3K15, MAP3K19, MAP3K2, MAP3K20, MAP3K21, MAP3K3, MAP3K4, MAP3K5, MAP3K6, MAP3K7, MAP3K8, MAP3K9, MAP4K1, MAP4K2, MAP4K5, MAPK1, MAPK10, MAPK11, MAPK12, MAPK14, MAPK3, MAPK8,
MAPK8IP3, MAPK9, MAPKAPK2, MAPKAPK3, MAPKAPK5, MAPRE1, MAPRE3, MARK2, MAS1, MAVS, MBTPS1, MBTPS2, MCF2, MCF2L, MCF2L2, MDFI, MDFIC, MED1, MED16, MED25, MEF2C, MEFV, MEN1, MET, MFNG,
MGST2, MIA2, MID1IP1, MID2, MIF, MMD, MMD2, MMP14, MMP15, MMP16, MMP17, MMP24, MMP9, MON2, MOS, MRE11, MS4A2, MSH2, MSH3, MSH6, MST1R, MT3, MTCH1, MTCL1, MTDH,
MTPN, MUC20, MUL1, MYBPC3, MYC, MYDGF, MYL3, MYL4, MYO9A, MYO9B, MYOCD, NBN, NCF4, NCKAP1L, NCOA2, NCOA3, NCSTN, NDEL1, NDP, NDUFA13, NEDD4L, NEK1, NEK10, NEK5, NET1,
NEURL1, NEUROD1, NEUROD2, NEUROG1, NEUROG2, NEUROG3, NF1, NFAM1, NFKB1, NFKB2, NFKBIA, NFKBIB, NGEF, NGF, NHEJ1, NHLH2, NKX2-2, NKX2-5, NKX3-1, NKX6-1, NLGN3, NLRC4, NLRP1, NLRP12, NLRP2,
NLRP3, NME1, NMUR1, NMUR2, NOD1, NOD2, NODAL, NOS1, NOS1AP, NOS2, NOS3, NOX4, NOXA1, NOXO1, NPM1, NPM2, NPNT, NPPA, NPR3, NPRL2, NPRL3, NR1H2, NR1H3, NR4A2, NRAS,
NRG1, NRG3, NRK, NRP1, NSMAF, NTF3, NTRK1, NTRK2, NTRK3, OBSCN, OCRL, OGT, OPHN1, OPRD1, P2RX1, P2RX7, P2RY11, P2RY12, PAK1, PAK2, PAK3, PARK7, PARM1, PARP1, PARP16,
PCNA, PCOLCE, PCOLCE2, PCP2, PDCD10, PDCD2, PDCD5, PDCD6, PDE1A, PDE1B, PDE1C, PDE5A, PDE6G, PDE6H, PDGFA, PDGFB, PDGFC, PDGFRA, PDGFRB, PDIA5, PDIA6, PDPK1, PDX1, PERP, PFKFB1,
PFKFB2, PFN1, PFN2, PGAM5, PHACTR4, PICALM, PIDD1, PIK3CA, PIK3CB, PIK3CG, PIK3R5, PIK3R6, PILRB, PIN1, PINK1, PITRM1, PITX2, PKD1, PKD2, PKN1, PKP4, PLA2G1B, PLA2G5, PLAA, PLAUR,
PLCB1, PLCB2, PLCE1, PLCG1, PLCG2, PLCL1, PLCL2, PLEK, PLEKHG1, PLEKHG2, PLEKHG3, PLEKHG4, PLEKHG4B, PLEKHG5, PLEKHG6, PLEKHG7, PLIN5, PLK1, PLK2, PLPP3, PLSCR1, PLXNB1, PLXND1, PMAIP1, PML,
PNLIP, PON1, POR, POT1, PPARG, PPARGC1A, PPARGC1B, PPM1F, PPP1R12B, PPP1R15A, PPP1R3G, PPP2CA, PPP2R3C, PPP2R5B, PPRC1, PRDX3, PREB, PRELID1, PREX1, PREX2, PRKAA1, PRKACA, PRKACB, PRKACG, PRKAG1,
PRKAG2, PRKAR1A, PRKAR1B, PRKAR2A, PRKAR2B, PRKCA, PRKCB, PRKCD, PRKCE, PRKCG, PRKCH, PRKCI, PRKCQ, PRKCZ, PRKD1, PRKD2, PRKN, PRKRA, PRLR, PROK1, PROK2, PROX1, PSAP, PSD, PSD2,
PSD3, PSD4, PSEN1, PSEN2, PSENEN, PSMA1, PSMA2, PSMA3, PSMA4, PSMA5, PSMA6, PSMA7, PSMA8, PSMB1, PSMB10, PSMB11, PSMB2, PSMB3, PSMB4, PSMB5, PSMB6, PSMB7, PSMB8, PSMB9, PSMC1,
PSMC2, PSMC3, PSMC4, PSMC5, PSMC6, PSMD1, PSMD10, PSMD11, PSMD12, PSMD13, PSMD14, PSMD2, PSMD3, PSMD4, PSMD5, PSMD6, PSMD7, PSMD8, PSMD9, PSME1, PSME2, PSME3, PSME4, PSMF1, PSRC1,
PTEN, PTGIR, PTK2, PTK2B, PTPA, PTPN1, PTPN11, PTPRC, PXN, PYCARD, PYGO2, RAB3A, RAB3GAP1, RAB3GAP2, RAB3IL1, RAB3IP, RAB7B, RABEP1, RABEP2, RABGAP1, RABGAP1L, RABGEF1, RABIF, RAC1, RACGAP1,
RACK1, RAD50, RAF1, RALB, RALBP1, RALGDS, RALGPS1, RALGPS2, RAN, RANBP1, RANBP10, RANGAP1, RANGRF, RAP1A, RAP1GAP, RAP1GAP2, RAP1GDS1, RAPGEF1, RAPGEF2, RAPGEF3, RAPGEF4, RAPGEF5, RAPGEF6, RAPGEFL1, RARA,
RASA1, RASA2, RASA3, RASA4, RASA4B, RASAL1, RASAL2, RASAL3, RASGEF1A, RASGEF1B, RASGEF1C, RASGRF1, RASGRF2, RASGRP1, RASGRP2, RASGRP3, RASGRP4, RBCK1, RCBTB2, RCC1, RCVRN, RELA, RELN, REST, RFC1,
RFK, RFNG, RGCC, RGL1, RGL2, RGL3, RGL4, RGN, RGP1, RGS1, RGS10, RGS11, RGS12, RGS13, RGS14, RGS16, RGS17, RGS18, RGS19, RGS2, RGS20, RGS21, RGS22, RGS3, RGS4,
RGS5, RGS6, RGS7, RGS8, RGS9, RHEBL1, RIC1, RIC8A, RIC8B, RIGI, RIN1, RIN2, RIN3, RINL, RIPK1, RIPK2, RIPK3, RNF207, RNF25, RNF31, RNF41, ROBO1, RP2, RPGR, RPS2,
RPS27A, RPS27L, RPS3, RPS6KA4, RPS6KA5, RPTOR, RSU1, RUNDC3A, RYR2, S100A1, S100A10, S100A12, S100A8, S100A9, S1PR2, S1PR4, SAA1, SAE1, SASH1, SBF1, SBF2, SBK2, SCARB1, SDC4, SEC31A,
SELE, SEMA4D, SENP1, SERGEF, SERINC1, SERINC2, SERINC5, SERP1, SERPINB3, SETMAR, SFRP1, SFRP2, SGK1, SGK2, SGSM2, SGSM3, SH2D3A, SH2D3C, SH3BGRL3, SH3BP1, SHANK3, SHC1, SHC2, SHH, SIPA1,
SIPA1L2, SIPA1L3, SIRT1, SIRT2, SKI, SKP1, SLC11A1, SLC27A1, SLC9A1, SLX4, SMAD3, SMAP1, SMAP2, SMARCA4, SMARCB1, SMO, SNCA, SNX13, SNX18, SNX9, SOD1, SORL1, SOS1, SOS2, SOX7,
SPAG8, SPAG9, SPATA13, SPDYA, SPHK1, SPRY2, SPTA1, SRA1, SRC, SRCIN1, SRF, SRGAP1, SRGAP2, SRGAP3, SRPRA, SRPRB, SSBP1, SSR1, STARD13, STARD8, STIL, STIM1, STIM2, STING1, STK11,
STK3, STK36, STK4, STRADA, STRADB, STUB1, STX4, SYK, SYNGAP1, SYNGR3, SYVN1, TAAR1, TAAR2, TAAR5, TAAR6, TAAR8, TAB1, TAB2, TAB3, TAF12, TAGAP, TAOK1, TAOK2, TAOK3, TATDN2,
TBC1D1, TBC1D10A, TBC1D10B, TBC1D10C, TBC1D12, TBC1D13, TBC1D14, TBC1D15, TBC1D16, TBC1D17, TBC1D19, TBC1D2, TBC1D20, TBC1D21, TBC1D22A, TBC1D22B, TBC1D24, TBC1D25, TBC1D26, TBC1D2B, TBC1D30, TBC1D3H, TBC1D4, TBC1D5, TBC1D8,
TBC1D8B, TBC1D9, TBC1D9B, TBCD, TBXA2R, TCAF1, TCF3, TCF7L2, TEK, TENM1, TERF2, TERF2IP, TERT, TESC, TFAP4, TGFA, TGFB1, TGFB2, TGFB3, TGFBR1, TGFBR2, TGFBR3, THBS1, THY1, TIAM1,
TIAM2, TICAM1, TIMP2, TIRAP, TLN1, TLR2, TLR3, TLR4, TLR6, TLR9, TNF, TNFRSF10A, TNFRSF10B, TNFRSF11A, TNFSF10, TNFSF11, TNFSF15, TNFSF18, TNIK, TNNT2, TOM1L1, TOPORS, TOR1AIP1, TOR1AIP2, TP53BP1,
TP73, TPD52L1, TPM1, TPP1, TPX2, TRADD, TRAF1, TRAF2, TRAF4, TRAF5, TRAF6, TRAF7, TRAPPC1, TRAPPC4, TRDN, TRIB3, TRIM13, TRIM14, TRIM15, TRIM21, TRIM22, TRIM23, TRIM25, TRIM26, TRIM27,
TRIM31, TRIM32, TRIM34, TRIM37, TRIM38, TRIM5, TRIM52, TRIM62, TRIM8, TRIO, TRPC6, TSC2, TSHR, TSPYL2, TSSK4, TWIST1, TXK, TXN, UACA, UBA2, UBA52, UBB, UBC, UBE2C, UBE2D1,
UBE2E1, UBE2I, UBE2L3, UBE2N, UBE2S, UCN, UHRF1, UNC119, USP17L2, USP33, USP6NL, VANGL2, VAPB, VAV1, VAV2, VAV3, VCP, VDR, VEGFA, VIP, VIPR2, VLDLR, VPS9D1, VRK3, VTN,
WFS1, WIPI1, WNK2, WNK3, WNT1, WNT10B, WNT11, WNT2, WNT3A, WNT5A, WNT7B, WNT9B, WRAP53, WRN, XBP1, XDH, XRCC4, YIF1A, YWHAB, ZBTB17, ZEB2, ZFP91, ZIC2, ZNF16, ZNF622,
ZP3, ZP4
